regulation of postsynaptic neurotransmitter receptor internalization
Homo sapiens, Gene Ontology annotations

Any process that modulates the frequency, rate or extent of endocytosis of neurotransmitter receptor at the postsynapse.

Identifier: GO:0099149
Synonyms: regulation of postsynaptic neurotransmitter receptor endocytosis
Parent terms: is a regulation of receptor internalization; is a regulation of biological quality
Regulates: regulates postsynaptic neurotransmitter receptor internalization
Aspect: biological process
Evidence codes: EXP inferred from experiment; IBA biological aspect of ancestor; IDA direct assay; IEA electronic annotation; IEP expression pattern; IMP mutant phenotype

Genes annotated directly (10):
- IQSEC3 (IQ motif and Sec7 domain ArfGEF 3): involved in, IBA
- TAMALIN (trafficking regulator and scaffold protein tamalin): involved in, IBA; IEA
- NRG1 (neuregulin 1): involved in, IDA (occurs in glutamatergic synapse; occurs in hippocampal formation) PMID:16221846; IMP (occurs in glutamatergic synapse; occurs in hippocampal formation) PMID:16221846
- IQSEC1 (IQ motif and Sec7 domain ArfGEF 1): involved in, IBA; IEA
- OPHN1 (oligophrenin 1): involved in, EXP (occurs in glutamatergic synapse; occurs in hippocampal formation) PMID:24966368; IDA (occurs in glutamatergic synapse; occurs in hippocampal formation) PMID:24966368; IMP (occurs in glutamatergic synapse; occurs in hippocampal formation) PMID:24966368
- ITGB3 (integrin subunit beta 3): involved in, EXP (occurs in glutamatergic synapse; occurs in hippocampal formation) PMID:18549786; IDA (occurs in glutamatergic synapse; occurs in hippocampal formation) PMID:18549786; IMP (occurs in glutamatergic synapse; occurs in hippocampal formation) PMID:18549786
- IQSEC2 (IQ motif and Sec7 domain ArfGEF 2): involved in, IBA
- RNF216 (ring finger protein 216): involved in, IBA
- SYT17 (synaptotagmin 17): involved in, IDA (occurs in glutamatergic synapse; occurs in hippocampal formation) PMID:31387992; IMP (occurs in glutamatergic synapse; occurs in hippocampal formation) PMID:31387992
- USP6 (ubiquitin specific peptidase 6): involved in, IDA (occurs in glutamatergic synapse; occurs in hippocampal formation) PMID:31841517; IEP (occurs in glutamatergic synapse; occurs in hippocampal formation) PMID:31841517; IMP (occurs in glutamatergic synapse; occurs in hippocampal formation) PMID:31841517

Genes annotated directly: involved in, IEA (18):
- MDM2 (MDM2 proto-oncogene)
- RALA (RAS like proto-oncogene A)
- DRD4 (dopamine receptor D4)
- LPAR1 (lysophosphatidic acid receptor 1)
- SUSD4 (sushi domain containing 4)
- PIP5K1C (phosphatidylinositol-4-phosphate 5-kinase type 1 gamma)
- HPCA (hippocalcin)
- NCDN (neurochondrin)
- PPP3R1 (protein phosphatase 3 regulatory subunit B, alpha)
- ATAD1 (ATPase family AAA domain containing 1)
- VAC14 (VAC14 component of PIKFYVE complex)
- EFNB2 (ephrin B2)
- GSG1L (GSG1 like)
- USP46 (ubiquitin specific peptidase 46)
- NUMB (NUMB endocytic adaptor protein)
- ARC (activity regulated cytoskeleton associated protein)
- RABEP1 (rabaptin, RAB GTPase binding effector protein 1)
- HIP1 (huntingtin interacting protein 1)
